microRNA set: negative regulation of osteoblast proliferation (GO:0033689)
Species: Mus musculus
Database: miEAA, GO Annotations mature

microRNAs (3):
- mmu-miR-9-5p
- mmu-miR-138-5p
- mmu-miR-675-5p
